hsa-miR-200b-5p
Homo sapiens, DIANA-TarBase v9

Genes raised by the microRNA, by Western Blot (1):
- HDAC3 (histone deacetylase 3)

Targets supported by HITS-CLIP (153):
RAB5IF, PITPNA, MERTK, CNOT1, LMTK2, PLXNB2, CTBP1, YWHAB, TOP2B, PITPNB, DUSP4, EPC1, EIF5B, ABCD3, FAR2, GNB1, NDST1, TOMM70, SRSF1, AGO2, ZFR, ENSG00000258830, PRKDC, DERPC, GNA13,
GOLGA3, XRCC6, ATRN, ASPM, TES, ROCK2, WDR26, DYRK1A, PATJ, BRIP1, PAX6, DGKB, SLC25A38, TAB2, HSPA4, HECTD1, MCM4, AP1S2, RNF40, RIOK3, USP32, RET, SMIM13, PHF3, SCG3,
EEIG1, ZNF346, CCNJ, DDX6, SEPHS2, PSMD14, QKI, G3BP1, EIF4G1, PPM1A, HNRNPUL1, ERLIN1, SUPT6H, USP6NL, CADPS, FAR1, SUB1, ZFP36L2, JARID2, WEE1, MTNAP1, RREB1, CHRNB2, PIAS3, PRKCI,
HMGB3, RAB7A, HIPK1, DSP, ARL4A, SMC1A, MED1, RAB6A, PPAT, ZDHHC23, SPTBN1, ARID5B, ZNG1A, CKS2, GXYLT1, CKAP2, FAM114A2, SYNCRIP, CDIN1, NFATC3, SETD3, BBC3, DHX8, GPR107, RASA2,
ATP5F1B, CYFIP1, STK4, TSC22D1, TM9SF2, DYNC1I2, HNRNPR, NOP9, SEC16A, NRAS, BCL6, ARHGAP32, SLC4A4, DLC1, SKI, ATP5MC3, E2F7, PIAS1, CHTF8, ELP2, ANK3, DYNLT3, CDK13, WDFY3, CAPN1,
BCL9L, GORASP2, IRF2BP2, SLC2A1, EIF5A, ANKRD49, MAP1LC3B, H4C3, R3HDM2, XBP1, CKAP5, CREB1, TUG1, FARSB, MAST4, MAF1, PLEKHH1, KDM5B, SIX4, RANBP2, DCLK1, SLC12A2, BECN1, NR4A1, SESN1,
KMT2A, PTPN12, PPM1E

Targets supported by HITS-CLIP, PAR-CLIP (11):
ADAR, AHSA1, DYNC1H1, ENO1, FLNA, HSP90AA1, HSP90AB1, MARCHF6, RUSC1, SNRPD2, ZRANB2

Targets supported by HITS-CLIP, qCLASH (1):
- PURB (purine rich element binding protein B)

Targets supported by PAR-CLIP (143):
- LGALS3BP (galectin 3 binding protein)
- DCAF1 (DDB1 and CUL4 associated factor 1)
- KRI1 (KRI1 homolog)
- ARHGDIA (Rho GDP dissociation inhibitor alpha)
- FYCO1 (FYVE and coiled-coil domain autophagy adaptor 1)
- DLL3 (delta like canonical Notch ligand 3)
- SLC1A5 (solute carrier family 1 member 5)
- EIF4G2 (eukaryotic translation initiation factor 4 gamma 2)
- PPIB (peptidylprolyl isomerase B)
- PTBP1 (polypyrimidine tract binding protein 1)
- CCAR1 (cell division cycle and apoptosis regulator 1)
- EMC10 (ER membrane protein complex subunit 10)
- NFIX (nuclear factor I X)
- MCL1 (MCL1 apoptosis regulator, BCL2 family member)
- COPE (coat protein complex I subunit epsilon)
- NCOA6 (nuclear receptor coactivator 6)
- PLSCR1 (phospholipid scramblase 1)
- NUCKS1 (nuclear casein kinase and cyclin dependent kinase substrate 1)
- FMR1 (fragile X messenger ribonucleoprotein 1)
- YTHDF1 (YTH N6-methyladenosine RNA binding protein F1)
- PTPN13 (protein tyrosine phosphatase non-receptor type 13)
- EIF1 (eukaryotic translation initiation factor 1)
- ZDHHC9 (zDHHC palmitoyltransferase 9)
- PLP2 (proteolipid protein 2)
- TMEM167A (transmembrane protein 167A)
- RGS19 (regulator of G protein signaling 19)
- KTN1 (kinectin 1)
- SCYL1 (SCY1 like pseudokinase 1)
- ZDHHC3 (zDHHC palmitoyltransferase 3)
- RPS21 (ribosomal protein S21)
- MYL12B (myosin light chain 12B)
- PRMT1 (protein arginine methyltransferase 1)
- SFT2D2 (SFT2 domain containing 2)
- DDAH1 (dimethylarginine dimethylaminohydrolase 1)
- NMT1 (N-myristoyltransferase 1)
- LRRC58 (leucine rich repeat containing 58)
- CPT1A (carnitine palmitoyltransferase 1A)
- RPL22 (ribosomal protein L22)
- BTBD3 (BTB domain containing 3)
- DIAPH1 (diaphanous related formin 1)
- GLO1 (glyoxalase I)
- RPL11 (ribosomal protein L11)
- FBRS (fibrosin)
- MSN (moesin)
- SFPQ (splicing factor proline and glutamine rich)
- CCT3 (chaperonin containing TCP1 subunit 3)
- ACTN4 (actinin alpha 4)
- RNF144B (ring finger protein 144B)
- TULP4 (TUB like protein 4)
- CDC42SE1 (CDC42 small effector 1)
- KCTD2 (potassium channel tetramerization domain containing 2)
- HSPA5 (heat shock protein family A (Hsp70) member 5)
- LDLR (low density lipoprotein receptor)
- ACVR1 (activin A receptor type 1)
- SLC29A2 (solute carrier family 29 member 2)
- GNAS (GNAS complex locus)
- ERGIC3 (ERGIC and golgi 3)
- NDUFA2 (NADH:ubiquinone oxidoreductase subunit A2)
- HSPB1 (heat shock protein family B (small) member 1)
- DNMT1 (DNA methyltransferase 1)
- ATG2B (autophagy related 2B)
- NOP10 (NOP10 ribonucleoprotein)
- FRYL (FRY like transcription coactivator)
- POTEE (POTE ankyrin domain family member E)
- MKI67 (marker of proliferation Ki-67)
- PDIA3 (protein disulfide isomerase family A member 3)
- KPNA2 (karyopherin subunit alpha 2)
- POTEJ (POTE ankyrin domain family member J)
- PEX13 (peroxisomal biogenesis factor 13)
- ATG7 (autophagy related 7)
- PTPRF (protein tyrosine phosphatase receptor type F)
- FRMD6 (FERM domain containing 6)
- TCF20 (transcription factor 20)
- RANGAP1 (Ran GTPase activating protein 1)
- SRPRA (SRP receptor subunit alpha)
- SHC1 (SHC adaptor protein 1)
- TEX2 (testis expressed 2)
- NUP205 (nucleoporin 205)
- SRRM2 (serine/arginine repetitive matrix 2)
- KMT2D (lysine methyltransferase 2D)
- C19orf48P (chromosome 19 open reading frame 48, pseudogene)
- POTEI (POTE ankyrin domain family member I)
- IPO11 (importin 11)
- RPL24 (ribosomal protein L24)
- HES1 (hes family bHLH transcription factor 1)
- CTSZ (cathepsin Z)
- RPL22L1 (ribosomal protein L22 like 1)
- DUSP7 (dual specificity phosphatase 7)
- HNRNPC (heterogeneous nuclear ribonucleoprotein C)
- CCN1 (cellular communication network factor 1)
- PREPL (prolyl endopeptidase like)
- OGT (O-linked N-acetylglucosamine (GlcNAc) transferase)
- EWSR1 (EWS RNA binding protein 1)
- HNRNPUL2 (heterogeneous nuclear ribonucleoprotein U like 2)
- WDR1 (WD repeat domain 1)
- OSGEP (O-sialoglycoprotein endopeptidase)
- MARCKSL1 (MARCKS like 1)
- PNN (pinin, desmosome associated protein)
- BACH1 (BTB domain and CNC homolog 1)
- NUP85 (nucleoporin 85)
- HMGB2 (high mobility group box 2)
- IPO9 (importin 9)
- CGRRF1 (cell growth regulator with ring finger domain 1)
- UGT2B17 (UDP glucuronosyltransferase family 2 member B17)
- ENSG00000260836
- STX3 (syntaxin 3)
- PLXNA1 (plexin A1)
- GCC1 (GRIP and coiled-coil domain containing 1)
- SMARCA5 (SNF2 related chromatin remodeling ATPase 5)
- TMX1 (thioredoxin related transmembrane protein 1)
- POLR2A (RNA polymerase II subunit A)
- MOCS3 (molybdenum cofactor synthesis 3)
- ZNF451 (zinc finger protein 451)
- PRRC2C (proline rich coiled-coil 2C)
- MAPK6 (mitogen-activated protein kinase 6)
- SELENOW (selenoprotein W)
- CCT7 (chaperonin containing TCP1 subunit 7)
- HSPA9 (heat shock protein family A (Hsp70) member 9)
- CHD2 (chromodomain helicase DNA binding protein 2)
- AGPAT5 (1-acylglycerol-3-phosphate O-acyltransferase 5)
- YWHAQ (tyrosine 3-monooxygenase/tryptophan 5-monooxygenase activation protein theta)
- DLG3 (discs large MAGUK scaffold protein 3)
- SMARCA4 (SWI/SNF related BAF chromatin remodeling complex subunit ATPase 4)
- PDE1C (phosphodiesterase 1C)
- AKT1 (AKT serine/threonine kinase 1)
- SPECC1 (sperm antigen with calponin homology and coiled-coil domains 1)
- SUDS3 (SIN3A corepressor complex component SDS3)
- CDCP1 (CUB domain containing protein 1)
- TAB1 (TGF-beta activated kinase 1 (MAP3K7) binding protein 1)
- HNRNPH3 (heterogeneous nuclear ribonucleoprotein H3)
- IL17RA (interleukin 17 receptor A)
- RPLP1 (ribosomal protein lateral stalk subunit P1)
- MET (MET proto-oncogene, receptor tyrosine kinase)
- MRPL28 (mitochondrial ribosomal protein L28)
- ATAD2 (ATPase family AAA domain containing 2)
- CERS2 (ceramide synthase 2)
- UHRF1 (ubiquitin like with PHD and ring finger domains 1)
- RPAP1 (RNA polymerase II associated protein 1)
- SRM (spermidine synthase)
- ACTB (actin beta)
- C6orf62 (chromosome 6 open reading frame 62)
- INTS1 (integrator complex subunit 1)
- ETNK2 (ethanolamine kinase 2)

Targets supported by PAR-CLIP, qCLASH (2):
MT-ND2, PARD3

Targets supported by qCLASH (36):
- CPEB2 (cytoplasmic polyadenylation element binding protein 2)
- DDX21 (DExD-box helicase 21)
- DUSP5 (dual specificity phosphatase 5)
- EIF2AK1 (eukaryotic translation initiation factor 2 alpha kinase 1)
- FAF2 (Fas associated factor family member 2)
- FZD1 (frizzled class receptor 1)
- GFPT1 (glutamine--fructose-6-phosphate transaminase 1)
- GID4 (GID complex subunit 4 homolog)
- GNS (glucosamine (N-acetyl)-6-sulfatase)
- GRK3 (G protein-coupled receptor kinase 3)
- HIPK2 (homeodomain interacting protein kinase 2)
- HSPA8 (heat shock protein family A (Hsp70) member 8)
- IARS2 (isoleucyl-tRNA synthetase 2, mitochondrial)
- ITFG1 (integrin alpha FG-GAP repeat containing 1)
- LRPPRC (leucine rich pentatricopeptide repeat containing)
- METTL24 (methyltransferase like 24)
- MT-ATP6 (mitochondrially encoded ATP synthase 6)
- PKD1 (polycystin 1, transient receptor potential channel interacting)
- PPIL1 (peptidylprolyl isomerase like 1)
- PPP2CA (protein phosphatase 2 catalytic subunit alpha)
- RPN2 (ribophorin II)
- RPS3 (ribosomal protein S3)
- SARS1 (seryl-tRNA synthetase 1)
- SH3PXD2B (SH3 and PX domains 2B)
- SLC25A5 (solute carrier family 25 member 5)
- SRP72 (signal recognition particle 72)
- SYAP1 (synapse associated protein 1)
- TJP1 (tight junction protein 1)
- TMSB4X (thymosin beta 4 X-linked)
- TRIAP1 (TP53 regulated inhibitor of apoptosis 1)
- TSLIG3B (tRNA splicing ligase complex subunit 3B)
- TUBA1B (tubulin alpha 1b)
- TUBB4B (tubulin beta 4B class IVb)
- UGGT1 (UDP-glucose glycoprotein glucosyltransferase 1)
- ZNF493 (zinc finger protein 493)
- ZNF92 (zinc finger protein 92)
